Organism: Homo sapiens
Source: miEAA, GO Annotations indirect mature

microRNAs (29):
hsa-miR-1178-3p hsa-miR-129-5p hsa-miR-146a-5p hsa-miR-146b-5p hsa-miR-149-5p hsa-miR-183-3p hsa-miR-193b-3p hsa-miR-19a-5p hsa-miR-19b-1-5p hsa-miR-19b-2-5p hsa-miR-2052 hsa-miR-324-5p hsa-miR-33a-3p hsa-miR-374c-5p hsa-miR-3934-3p hsa-miR-3942-5p hsa-miR-4307 hsa-miR-4452 hsa-miR-4703-5p hsa-miR-525-3p hsa-miR-526b-5p hsa-miR-545-3p hsa-miR-5571-5p hsa-miR-580-3p hsa-miR-589-5p
hsa-miR-655-3p hsa-miR-6885-3p hsa-miR-7153-5p hsa-miR-92a-3p

microRNA set: S-formylglutathione hydrolase activity (GO:0018738)
